nucleus (part 2 of 2)
Macaca mulatta, Gene Ontology annotations

A membrane-bounded organelle of eukaryotic cells in which chromosomes are housed and replicated. In most cells, the nucleus contains all of the cell's chromosomes except the organellar chromosomes, and is the site of RNA synthesis and processing. In some species, or in specialized cell types, RNA metabolism or DNA replication may be absent.

Identifier: GO:0005634
Synonyms: cell nucleus
Parent terms: is a intracellular membrane-bounded organelle
Child terms with annotated genes: nuclear envelope (354); nuclear microtubule (1); nuclear lumen (3471); nuclear inclusion body (9); germ cell nucleus (15); pronucleus (16); nuclear protein-containing complex (1273)
Aspect: cellular component
Further genes annotated only to more specific terms: 959
Evidence codes: EXP inferred from experiment; IBA biological aspect of ancestor; IDA direct assay; IEA electronic annotation; ISS sequence or structural similarity

Genes annotated directly: located in, IEA | is active in, IBA, continued:
ZMYND8, HOPX, PHC2, PLAGL2, LDB1, WDR20, WBP2, MORC2, EGR2, CDK19, POLB, ZNF182, OTUD7A, CREB3, TET3, RIF1, PTEN, REST, KDM5B, FOXM1, DXO, PRCC, DTL, ETS1, KLF8,
LHX1, CDK20, LOC698907, BMAL1, ZGRF1, TCERG1, BRD3, VDR, TAF15, UBE2I, DLX1, PBX2, ZNF202, DAPK2, FAM50A, AXIN1, POLL, NFIC, ZNF517, ATXN3, ZFP90, SIRT1, UBE2N, SP140, LOC693665,
UBXN7, PHF13, CARNMT1, ZNF394, PBX3, ZNF354A, GABPB2, CGAS, NFX1, KHSRP, ZEB1, NFIA, ZNF789, SKIL, HMGB1, REV1, UBP1, RBM5, SMARCA4, UFSP2, TEF, MCM8, EBF3, TP73, FAN1,
MATR3, KAT6B, YLPM1, ZNF891, TFDP2, ZBTB48, SCML4, SMC1B, CRTC1, JPT2, MYRF, IKBKG, ZNF485, XPC, AHNAK, RXRA, MYCBP, CUX1, NEIL2, RBBP4, RNF111, GTF2IRD1, ZFP69B, NLRP1, PHF14,
MXD3, YY1AP1, KPNA3, NCOA3, SUFU, TSPY2, EYA4, MEIOB, NRIP1, UBXN2A, PRDM2, ZSCAN23, HUWE1, CHD6, USP15, UNG, SET, LBH, ERCC6, MTUS1, LHX6, DDX25, HBP1, ZNF566, ADPRS,
ASPSCR1, AGTPBP1, CDKN1C, RUNX2, HIPK3, PANK3, ZNF160, TFCP2, NR2F1, EZH1, NSFL1C, NKX2-1, BBX, LOC720207, MXI1, ZNF524, PCIF1, LOC719262, NFKBID, HSF4, TARBP2, ZNF263, ARVCF, MX2, INTS11,
JDP2, CMTR1, TFCP2L1, YAP1, RBFOX1, TFEC, BEND2, ZNF778, ARMC12, BCOR, CRTC2, ZNF473, ZIC4, NAB1, ZFPM1, CLK3, IRX2, SETD7, PPP1CC, ARNT2, ID2, RNF4, ZNF114, ERF, ELF2,
NCOA2, USP7, PCLAF, SLTM, USP48, WAC, A1CF, NAP1L1, DRAP1, KLF7, MDN1, MYB, HNRNPC, ZNF395, ESCO2, BRD1, ZNF76, SASH3, PAX2, HSPB6, ZNF518A, TCEA1, NOVA1, PIN1, WTAP,
TADA2A, PRDM5, S100A16, AURKC, MORC3, ECD, ZNF333, FOXP3, STAG2, PHF3, ZNF619, TBX21, ZNF883, SOX6, LHX8, GZF1, LOC695478, ZSCAN20, PSMD10, GGNBP2, ANXA1, PUS1, TFAP2A, LOC100425712, HES4,
EHMT1, CREBL2, KDM4C, JARID2, NSMCE4A, NFAT5, THRB, CBFA2T2, TRIM72, ZNF770, AGO4, PRMT3, SAFB2, ETV3, CHD7, MPHOSPH8, ZNF841, MCM2, TIGD7, MRTFB, MCM5, UACA, NKX6-2, ZNF582, TCF20,
PRP4K, HIF1A, PPIL4, ZNF267, ZNF555, CIZ1, ZBTB7B, MAF1, HMGA1, ZBTB8A, ATF7IP, METTL3, DMPK, IK, LOC717030, RACGAP1, GRHL3, LGALS3, HELLS, MNT, ZNF846, RUNX1, ZSCAN5A, ZNF790, ARRB1,
CHD4, NR3C1, HEY1, RCHY1, LMCD1, SPEN, CHD5, USP25, HNRNPUL2, TRMT10A, CIC, BIRC3, ZFX, HNRNPL, ZBTB41, PRMT2, DCAF1, L3MBTL4, TOP2B, BRD2, SSBP2, NR2C1, NCAPH2, NLRC5, CABIN1,
PURB, AKAP8L, ZNF445

Genes annotated directly: located in, IEA; ISS | is active in, IBA (15):
NRF1 PROX1 SRY PPIA ESR1 ESR2 CCND1 TP53 MYC NKX3-1 APOBEC3G TFAP2B MDC1 FLCN HMGB2

Genes annotated directly: is active in, IBA (542):
MAGEF1, AEN, DET1, DNASE1L2, BTG4, PSMG1, DYRK4, N4BP2L2, CCNG2, LPIN1, NLRP5, ITPA, MSH5, APOBEC2, GPRASP1, HDHD3, PTPN12, MAGEB17, H3Y1, FGF11, PTMS, RBM26, MX1, PANK1, CRLF3,
LOC709273, LOC707602, TBCB, BNIP3, G2E3, PKP4, NKAP, LOC701413, HSPA1L, LOC697149, LOC114669842, TOB2, LOC699556, MAGEA10, ANXA10, PSMD9, CENPP, WTIP, PPIG, COQ7, CLIP3, AKTIP, MKNK2, LTV1, PKIB,
SHLD2, IRAK4, DHX30, LOC106997347, DEF6, A0A5F7ZP47, KRABD4, UBN2, MAGEA4, ARPC2, A0A5F7ZNK7, USP9X, CCDC59, NOS1, H3-3B, A0A1D5QC84, NCAPG, TRMT10B, QTMAN, CHCHD2, F7F3I2, MT3, USP38, LOC106993942, RTCA,
A0A1D5RDZ1, PABPC4L, CETN2, MAPK10, LOC698741, POMP, ZBED2, SORBS3, MAGEH1, A0A5F8A118, EXOG, SMARCD1, A0A1D5QX81, A0A1D5RI02, KPNA1, PRKACB, ISG20L2, GPATCH1, PTPN18, LOC100427967, HDGF, EIF2AK1, A0A5F8ABZ3, NUDT10, LOC695959,
A0A5F7ZTT7, LOC700640, BIRC7, RAD54L, ZBTB11, ACTR10, PPEF1, SCGN, A0A1D5R4G6, F6SLK3, MAGEB10, USP40, OAZ2, ACTL7B, MAGED1, REXO5, PABIR3, CDKL1, ANKRD66, RRAGB, ZCWPW1, NGLY1, MAPK9, RBMS3, THAP7,
TRAIP, TALDO1, TOB1, CLIP1, JMY, PARD6G, TEX35, PLK2, LOC704512, CCDC137, RMND5B, ZCWPW2, SENP5, USP5, CHEK2, UBE2E2, OAZ1, ELAVL3, A0A5F8AGK9, LOC702090, A0A5F8A645, DDX10, RSPH1, DICER1, F7BCI1,
RALYL, EIF1AD, F6PMJ6, GEMIN5, STK33, ADNP2, TMA16, PTP4A1, LOC718909, PRKRA, SETD3, PHF24, CDK14, PSMD4, PPP6R1, ARB2A, CDK16, LOC706218, PIN4, CDK17, CDK12, C13H2orf42, F6TMI7, RIOK2, CCNO,
A0A1D5RJ78, RCAN3, PHF2, RBMS2, PABIR2, PCBP4, A0A5F8AIU9, CRABP1, TXNDC2, PMP2, HSP90AA1, GMCL1, DCLK3, HSPA13, FABP3, CSNK1G3, OXR1, PPP1R11, UBE2C, LOC106995642, CREBRF, PABPC1L, GPATCH2, CASZ1, USP13,
LOC114674748, BNIP3L, ANXA9, PSMD2, LOC708874, LMO1, CSNK1G1, NKAPL, MRPL44, PRKAG2, A0A1D5QC00, UBE3D, USP9Y, ZNF487, LOC718576, YBX1, WBP2NL, PADI3, TTK, PIWIL3, LOC720054, PRKAG3, IRAK2, CDKN3, LIN28B,
PNO1, CARF, CCNL2, FABP9, CCNI, AMMECR1L, A0A5F7ZI87, A0A5F8A269, RTF2, A0A1D5R1M9, NCOA7, LOC709712, NUDT4, DGCR6L, ZNF608, ISG15, H1-7, KIF20A, CSNK1G2, GPATCH8, PADI2, DNASE1, TEX15, HSPH1, STOX2,
ZBED3, CTNND2, MEAK7, LOC699802, ELAVL2, PRKACG, DGCR6, FABP6, RESF1, MAGEB1, USP24, A0A1D5RDC2, EXD2, EIF4B, TSNARE1, BORA, PSMD13, FIGN, F6W7U4, CCNB3, KIAA1614, DDX3Y, DDX4, ATR, REXO4,
SGK1, SRRD, FAM53C, RBP2, PTGES3, CCAR1, ANKRD42, YOD1, TCERG1L, C14H11orf58, HSPA4, ZNF804B, MT4, POLDIP3, FGF13, IPMK, PSMD6, ZC3H12B, ZC3H12D, KIF11, A0A1D5R6D4, MAGEE2, FAM53A, RAI2, GMCL2,
USP35, CPEB1, XRN1, ZNF646, BTG2, UBE2E1, NOS2, A0A1D5RB22, SMARCD2, ATMIN, EIF4H, TRMT10C, GAMT, HENMT1, NSMCE2, PKIA, LOC106995345, A0A5F7ZZI9, ANXA6, TESK2, JADE3, FXR2, CCNJL, ARIH1, PGBD5,
LITAFD, SBNO2, PTP4A2, PPEF2, MT2A, MOB3C, A0A5F7ZZZ8, TUBG2, TESK1, PALD1, GPATCH2L, PNLDC1, PPP2R5B, PPP4R2, ZNHIT6, PSPC1, KHNYN, SIK2, PPP2R5A, WDR38, NKTR, SRSF4, LOC706103, LOC705164, PRKAB2,
LOC709619, THAP2, PLK4, MOB3B, EIF2AK3, PATL1, RPS27A, PRMT9, RRN3, A0A1D5QAM1, ZCCHC12, CDK13, MAGEB3, IFRD1, PP2D1, THUMPD1, PSMD8, PANK4, WDR70, PPP6R3, MOB3A, DTYMK, NMRAL1, ANXA3, UBE4A,
TSHZ2, SYNCRIP, USP51, PPP1CB, PARD6A, ITPKA, TRMT9B, SENP2, PPCS, PLA2G4A, PLK5, EEF1G, ELAVL4, BIRC6, CCNJ, MAPK13, A0A1D5Q1A7, OPTN, LOC699178, ELP3, SPATA33, SIRT3, PUS7L, USP36, FABP2,
COX14, A0A1D5QRA2, KCNIP3, LPIN3, MOB1A, SLC4A1AP, DNAJB7, MKNK1, ANK3, ANXA13, KCTD1, CXXC4, CBY1, A0A5F8ANS3, DNASE1L1, A0A1D5QVX7, PKIG, MAGEB5, LOC706478, USP29, LPIN2, SRSF6, TEX55, MAPK11, YBX2,
CCNB2, NUDT3, PERM1, TSR3, BRWD3, F7EBI3, CLIP4, ALKBH7, ANXA11, TTBK1, SENP1, FABP7, CLUL1, CHCHD10, TRIB2, CDK15, KPNB1, RBM27, MAGEA9B, AGO3, PPM1B, F6W532, CCDC124, UBA6, TSR2,
LOC114669762, CCNI2, PSMD14, CCDC69, GLRX3, CCNQ, TRDMT1, MAGED2, STK35, TEX19, LOC709412, CNPPD1, JADE2, CETN1, F6PNW7, HACE1, TOP3A, F7GBT6, MAGEB18, KPNA5, CKS1B, PPM1F, A0A5F8ALR5, HLTF, ADIG,
UBL5, SGK2, MAGEC2, PABPC5, FGF14, FABP12, EIF2AK4, F7FN09, C2CD4B, A0A5F7ZCU8, PRR7, CALML3, PPM1N, PPP6R2, CCNG1, TLDC2, HSBP1L1, SAC3D1, MDFI, BTG3, MAPK12, HSPA14, LOC696048, ZC3H11A, USP42,
NOS3, DAPK1, PPIF, CDK18, CIAO2A, RCAN2, LOC709451, TRRAP, DDX46, LENG8, CCNA1, PAFAH1B1, LITAF, DPF3, CC2D1B, SRSF1, JMJD4, LRRFIP1, ZC3H11D, CSNK1A1, PPP2R1B, PITHD1, CLIP2, CKS2, ZC3H12C,
SWT1, CSNK1A1L, LMO3, A0A5F8AUF4, RBMS1, USP34, NYNRIN, H1-6, LOC711544, DPPA3, RNASEH1, PSMD1, PADI1, PABPC1L2B, PHLDA1, PTPN2, ASB2

Genes annotated directly: is active in, IBA | located in, IEA (1608):
THEMIS ZSCAN2 GSX2 SPATA24 TCEANC2 ZNF703 SOX18 ZNF853 ZNF286A RRAGA MTF1 ZFHX4 DPPA4 PARP14 AMMECR1 USP26 A0A1D5R8E6 A0A5F8AHF5 PHF10 TDRP RGS7BP ESRRB IGF2BP1 TRIB1 MAPKAPK2
ANP32B ATAD2 OLIG3 ANXA4 NXF3 XPO5 DOT1L A0A5F8AIY3 CPHXL ZNF709 SIX2 DNAJC8 THEMIS2 FOXS1 A0A1D5QI20 TBX10 PTF1A CDX4 MT1F DNTTIP1 ZKSCAN4 TADA2B GTF2B LOC720388 RNF25
PDCD2 CCNB1 NOTO UBE2Z HMX1 NKX2-8 ZNF343 TBXT CDC7 UBB ZNF316 AHRR LOC100424371 FAM111A MSH6 ZNF543 AHNAK2 ALX4 BASP1 CAMK4 CTBP1 HAND1 AGO1 ZNF133 YBX3
DUXB H1-1 NR3C2 BRCA2 KLF9 CCDC85B ATF4 ALX3 GCM1 ZNF30 CCND3 SERTAD1 A0A5F8AGQ0 RGN NFIL3 ZNF425 PWWP3A A0A5F8ALB9 AURKB H2BW1 HOXC10 GLIS2 TSHZ1 LOC716072 CELF5
A0A5F8ARM9 PDCD4 LOC114675589 A0A5F7ZS53 ZNF74 NFATC1 IGF2BP2 MKI67 GLIS1 CENPQ POGK PEG3 FLII ALYREF ZNF664 CITED1 ZNF75D TLE7 MOK ID3 ZNF623 ZNF195 LOC106993074 CDK2AP2 ZNF135
ELF3 A0A1D5QHK7 CUL5 VGLL1 LOC714689 ARHGEF5 ANAPC11 IER3 PROX2 ZBTB5 GEMIN2 CACYBP EDF1 CDK7 LOC713120 FAM193B GATA1 ATF3 ALKBH1 KAT6A KLF13 PRMT5 F6PS34 ANHX TBX1
TBX19 USB1 FEZF1 LOC100425528 ATF7IP2 ZNF248 GADD45B FMN2 PKP3 RFC1 FOXA1 HP1BP3 OSR1 TOX2 KHDRBS2 APOBEC1 H2AC21 HINT1 PLK3 DACH1 HNF1B NUPR2 ZFP3 ZC3H12A KLF12
PSMB10 LOC714001 ZNF772 KDM4B LOC706480 ZNF682 NR2E3 RNMT LCORL CENPF ZNF169 TOP3B LOC709988 CDK2AP1 TTBK2 ZFP57 OTUD7B HMGB4 NLK MAGEE1 SCRT1 MASTL OVOL1 ZNF878 PER2
CELF4 HOXB6 LOC114672301 H2BC26 PWP1 SMNDC1 FOXO6 PRR11 ANKRD54 HES2 CDY FOXQ1 SLF1 MVP SKOR2 CSRNP3 CALB1 ZNF518B EGR1 ABRAXAS2 ZNF773 NXN DYRK3 NEK7 FOXI1
PIWIL4 OSR2 SP7 ZNF252 KDM8 ABRAXAS1 LOC709981 ING1 CDX2 TBX20 CNOT6 CPEB3 ZNF691 NHLRC1 ZNF560 SMYD1 ZNF556 GRHL2 TBX4 MCIDAS SIK1 LOC701554 ZNF573 F6XK81 CDAN1
MCM6 GATA2 PITX2 GATA3 OTX2 GCHFR HSBP1 NUDT16 ZNF219 DYRK2 ZSCAN31 RFXAP ARID3B SUB1 HABP4 LHX9 TTC4 PCNP PHF11 PITX1 A0A5F7ZC55 NAIF1 MAMSTR ZNF529 ARK2C
TSPYL6 PTTG1IP HOXB2 HSF5 HIRIP3 CHD3 PPP5C TGIF2LX EYA1 ZNF496 FOSL2 F7FBW6 ANKRD2 BCL2L15 MBD5 SAP18 ZNF354B IRX1 KDM4A EGR4 BNC1 MKX LATS2 CUX2 ZKSCAN8
H2AC13 WDR76 LOC693785 IP6K2 ZNF558 CRAMP1 CDYL2 HOMEZ NSD2 VENTX SIX5 USP12 KLF10 KIF18B H2AC14 ARX PNRC2 NEUROG2 ATXN7 PAX4 BHLHE41 HMGN4 ZNF777 ZNF17 LOC720236
H2BC11 KNL1 HOXB1 ZNF875 LOC706216 CDK8 KIF18A MAFK ZSCAN32 HNRNPK A0A5F8AN73 LOC720434 RPS3 TET2 PAX1 ZNF22 FAM111B LOC696282 RHOXF2 LOC697938 BARX1 ZNF704 LOC709453 SIX1 MYCN
DBP ZFAT KLF6 CCAR2 MAEL ZNF256 LOC694533 TDRD9 PRDM4 SERBP1 NEUROG1 RGS14 PADI6 ZNF501 A0A5F7ZNJ8 MEOX1 RTCB LOC106994839 SENP7 CIRSR NFKB1 PKP2 KMT5A NCBP2 NEK2
ZNF500 SMARCD3 ZNF791 CCNA2 LOC713879 CREB3L3 LOC719571 RACK1 H2BW1C ZNF165 HNRNPU CEBPD ZBTB46 PRIMPOL TFAP2E RFX8 RNF6 AICDA WEE2 SP100 APBB2 SAMD11 H2BC9 DMRTC2 RFC4
TBX5 SRPK1 ZNF549 PHOX2B ANKRA2 CDT1 LOC701129 PLAG1 CRY1 KDM4D ZNF699 WDR4 SKI IRF9 MSGN1 CPEB4 FOXR2 NHLH2 HOXC8 PABPC4 LOC716490 ZBTB7A ZNF670 ESX1 ZNF14
KDM2B STARD9 SP8 FOXF2 HOXB5 KIF20B TLX1 HAND2 ASF1A LAS1L ASCC3 PAX9 SP6 ANXA7 NRL ZNF174 F6YI58 LOC704549 PLCZ1 TRIM33 TFDP3 NPAS4 LOC720058 HOXD10 HOXD13
A0A5F8APR5 MXD4 NOBOX NFS1 PAWR DCLRE1A HIVEP3 ING4 IGF2BP3 ZNF358 ELK1 DONSON USF1 LHX3 ZPR1 LIMD1 MYNN BAG3 ZNF653 KLF3 MTDH NR1I2 EGLN1 ATXN1L DUSP4
F7C6W4 MYOCD F6VBF0 RORB LOC693880 APOBEC3H ZNF367 SOX30 EN2 MAFG RRAGD BRAT1 PARP15 ZNF503 ZNF449 IP6K3 GCFC2 RAD54L2 PSIP1 ARID3A TBX2 LOC100427466 ZSCAN21 PARD6B TSC22D1
ZNF771 DUSP1 PPP2R1A SRSF5 CHRAC1 HSPA8 EN1 LMO2 LOC114674875 FIBP CST11 CENPB ATOH1 HES5 LOC702793 ZNF32 SALL3 HOXA1 ZNF697 SPDEF IRF6 POU2AF2 LOC710545 ZNF79 PRKAA1
RECQL5 LOC700600 FOXO4 MPLKIP GLIS3 LOC100425088 A0A5F7ZBN3 LOC714265 F7H856 ADAT2 FOXI2 SFMBT2 PCBP1 HASPIN ZFHX2 ZNF678 ZNF48 ZKSCAN5 VAX2 PRDM12 ZIC5 PHC1 MAPK6 CENPU RIPPLY3
TRIB3 ZEB2 PKNOX2 HMGN1 PUS10 ZNF132 LYL1 A0A5F8A1N8 THRSP CDCA2 ZNF775 H1-4 FMN1 HIKESHI A0A5F8AUA3 PTTG1 RRP1B SOX11 BAG1 PSMA6 LOC100430953 H2AJ TOX4 ZFP92 IRF1
ELF5 HELT LOC100423287 FOXF1 FBXO5 LOC106994818 RFC5 ZNF322 FOXA2 ZNF513 FOXN2 ZNF804A LOC720251 ETS2 CRY2 ZNF589 RMP64 TRMT61A LOC115945177 KPNA2 ZNF470 HLF DNMT3L ZNF10 F6ZX38
ZNF516 ACTRT1 RCAN1 PCBP2 MLXIP UBD ISX RALY ZSCAN1 SPOPL NKX2-6 A0A5F7ZKU6 ARID5A INCENP UBLCP1 NPAT A0A5F7Z8D2 ZNF559 CCNF TET1 ITPKC ZNF438 UBR5 ISL2 FEV
SBNO1 LRPPRC ZNF550 SOX3 BUB1 ZNF296 ALKBH8 VGLL2 ZNF774 ZBTB47 HOXB7 HOXD3 ONECUT3 DNMT3A H1-3 CTCF KLF1 PSMG2 FXR1 ATF6 A0A1D5R2E2 ZNF696 NCBP1 MAK PHAX
RHOXF1 ZBTB10 NEUROD2 CTCFL CENPH DCUN1D3 ZBTB9 ZNF236 NMNAT1 CITED2 MUTYH AKIRIN2 EGR3 UHMK1 KCTD19 EBF2 NFATC2 CREB3L1 GLI2 SORBS1 A0A5F8AIS5 FSBP RABL6 KDM7A LOC721747
ANKRD23 PTP4A3 CYREN GSC2 MLF2 HOXA2 GTF3C3 SAMD1 PUS7 ZNF391 SOX8 FOXB2 CUL3 LOC709251 SALL1 GSC ZGPAT RIPPLY1 H1-10 H2BC18 MAB21L1 SACK1G TBX6 NR4A2 MESP2
PSMB9 F7B436 ZNF527 NFE2L3 CTNNB1 FBXO25 LOC715936 H2AC6 E4F1 ONECUT2 METTL16 PFN1 SIRT6 DMRTC1B PAXX OLIG2 HOXB9 CDC6 TBX22 MAZ NKX6-1 CAND1 ETV3L MAPK14 PADI4
ZNF462 NCBP2L OIP5 ZNF620 LOC699185 MARCHF7 SNAI3 MDFIC ZIC1 KLF15 CNOT12 ZNF677 ERH PIWIL2 SP5 MLXIPL HMG20A GBX1 BAG5 ZNF451 LOC100429508 POLE4 ZNF597 FBXL3 CIPC
RNF169 TMEM250 RBM11 INSM2 AURKA MSH4 ZNF710 RELA HOXA13 A0A1D5R8H9 ZNF311 NR1H2 PNKP AK9 NEIL1 VGLL3 POP7 APEX1 ZNF565 TOX DLX4 SOX10 F6W8R8 XNDC1 ZNF213
NR0B2 TFAP2C TSNAX SUMO3 EIF2AK2 ATOH7 FOXD3 CDKN2D ZNF823 RREB1 CELF3 H2AC20 NKX1-2 ZSCAN30 TP53RK MRNIP LOC721315 EAPP LOC720244 MAD2L1BP THYN1 UBA3 LEUTX RUNX3 PHF8
A0A5F8ALM3 HIPK4 BMAL2 H2BC14 CDK4 CTBP2 TTF2 CIAO2B RFC3 BARHL1 PRMT2IP ONECUT1 NDN HNF4A ZIM3 PDX1 POLM GRHL1 LOC698459 BATF PHF19 THAP5 PRKACA FOSB MIXL1
PRPF39 NEXMIF PTMA SOX21 FYRD1 MYT1 LOC708538 VAX1 ZNF408 FEN1 H2BC15 HOXC5 HES6 INO80D PARP9 ZNF274 GSX1 FOXK1 CSRNP2 RARB ZNF750 MAFF CDKN1A TRUB1 BAG4
CEBPG PIWIL1 SIRT7 TCFL5 USP3 IGHMBP2 VHL TIPARP BCL11A LHX5 UBC LOC100426567 NKX2-3 LMX1A JUP ZSCAN4 PPRC1 HOXA3 H2AX HNRNPUL1 ZFP28 LOC697042 RFC2 SALL2 ZNF124
H2BC1 FBXL21 TIGD1 ZBTB16 CHM NKX1-1 METTL23 ZNF669 HMX3 ID1 ZNF385A BRIP1 ELF4 ZSCAN26 FOXN4 ZNF654 LOC106995435 HOXD8 BRPF3 RBBP6 PURG TOX3 IRAK3 HOXA5 RANGRF
ZIC2 ZBTB3 A0A5F7ZGY6 METTL18 PRDM13 H2AC1 ZC4H2 UBE2V2 PAX8 GPRASP2 HESX1 ZFP64 H1-2 ZFP41 ZNF554 MNX1 NEUROD6 LOC106995434 LOC106995824 GPRASP3 CGGBP1 PAX7 RAI1 TCF24 C2CD4A
ZNF35 SATB2 PKP1 FOSL1 FOXL2 LHX2 NPAS1 FIGLA MOB2 HSPA5 EOMES HMX2 CDK5 MAPK7 PLK1 A0A5F8AFQ5 UFM1 SKOR1 TRMT112 SND1 LOC716070 H2BK1 PKMYT1 MEOX2 H1-0
SCRT2 PRDM6 TCIM DDIAS LOC708657 ZNF432 EZH2 POLH TCEA2 LOC106992362 IP6K1 A0A5F8A0A9 PRKAA2 ZNF668 MYBL2 FIGNL1 MYF6 DND1 LIG3 ZNF616 LOC708683 HIVEP1 BATF2 DLX3 MKKS
A0A5F8AFF0 CDCA5 SMC6 TWIST2 METTL22 LOC114675428 ZNF585B SRARP F6YD24 PBX4 NGRN LOC106996929 ZNF835 KHDRBS3 ZKSCAN2 S100A4 A0A5F7ZXU2 GMNC CDCA4 DAPK3 RFX1 TBX18 GTF3A MAEA LOC709314
S100A6 PASK SNAI2 ZNF33B PBXIP1 ZIC3 BARHL2 MLF1 BHLHE23 AHR MYEF2 HINFP LOC711652 TLX2 PHF1 PWWP2A RSBN1 PSMB11 ZNF621 MSC FAM53B PRDM16 XBP1 A0A1D5Q2R6 GMNN
LOC698256 MSX2 CREB5 SOX13 NEIL3 TRIM66 PRDM14 IRX4 ZBTB8B H2AB3 F7GPH1 ATXN1 FOXJ1 ZNF205 ZNF540 HIVEP2 FOXJ2 FOXB1 DNTT MAB21L2 LOC694887 LOC709052 NKX6-3 MCM3 CHTF18
APLF EPM2A PPARA DMRTA2 ZFP30 RBPJL ETV5 ZSCAN18 HSPB2 BTG1 LOC712329 LOC722722 F6W2A6 A0A1D5RDJ5 MEIS2 WHR1 SAFB N4BP1 HSPA4L TRAF7 UBA52 TCEANC SFPQ ZNF837 APEX2
CDCA7 EIF4ENIF1 BCCIP JRKL NEUROD4 LOC106996139 MAPK1 RGS3 LOC702864 EXO1 ZNF140 SMYD4 RAD18 UBE2E3 FABP5 RLIM ZNF665 RGS12 INSM1 F7GGJ1 TRMT6 STRA8 TP53INP1 HOXC6 BEX1
VSX2 SMARCA5 ZNF8 CENPV SENP3 LOC114680148 CEBPE NAP1L3 PARP11 ZNF283 WASL PAX3 CDC25C NEUROG3 TRNP1 DHX36 TAL1 ZNF397 MGA ZNF830 ATRX DEPDC1 ZNF836 SAMHD1 NHLH1
ZNF280A A0A5F8A6W5 KMT5C CELF2 FOXR1 DRGX MESP1 REPIN1 RMND5A A0A5F8AT38 LBX1 DCPS PPM1E DYRK1A CTNND1 ZNF426 PDIK1L HMGN3 H1-5 CCDC174 TESC ZFP82 ZNF490 FOXD1 BCL3
MAPK3 NFE2 A0A5F8AA05 KLF14 LOC713783 ADI1 DUSP5 F6SH32 TGS1 ODAM NKX2-4 PHF7 A0A5F7ZQL2 BLM FOXK2 PTBP1 NAP1L2 H2BC17 DNAJB6 NR1H3 H2AC8 CINP KIFC1 MYBL1 FOXG1
RAD52 NMRAL2 F7FNY0 RASSF5 A0A1D5QGN1 RFX7 A0A5F8AQS5 ZNF12 CDKL5 ELAVL1 F7EHY7 IPO5 ZNF16 FOXN1 FAM50B KLF16 HOXD9 PSME3IP1 PANK2 A0A5F7ZXV8 ZSCAN29 TLX3 SRPK3 NKX3-2 ZNF526
CRYAB LOC106996741 CDK1 ZNF829 ZNF596 ATN1 CAMTA1 ZNF684 ZNF184 LOC711566 H2AC16 PRRX2 ZNF674 HSPB1 INPP5E SCX LOC694388 TCF15 HOXA11 ZNF304 CIART IRX6 HNRNPM ALKBH6 FANCL
LOC713528 ZNF366 ZNF514 BRDT SP9 PTPN13 BHLHE22 CMPK1 PDCD5 HOXA6 BSX ZNF329 ZBTB43 ZNF571 ZBP1 TDP1 A0A1D5RGZ7 ZSCAN25 ZNF331 RPAP2 UBOX5 ZNF595 ZNF398 NSD3 PRX
HSPB7 OVOL2 TFAP2D ZNF334 EPAS1 ZNF345 DYRK1B MBTD1 PRKAB1 LOC115945175 DNASE1L3 TCL1A EVX2 SIM1 NOSIP NOAZFP DAXX TSN CDKL2 SNAI1 BANF2 ZIK1 NR2F2 WDR5B SYAP1
A0A1D5QGV1 CCNE2 CAND2 GATA4 EBF1 ZNF221 MCM3AP F6VZR6 LOC115945174 TDG ZNF80 PARP10 ZNF530 LOC718594 ZBTB22 ZNF415 ZNF707 SMYD2 UBN1 ITPKB FOXD2 CDC25B LOC701034 BMP2K SIM2
RHNO1 CDX1 AKIRIN1 TEX10 BCL2L12 KLF11 BARX2 DDX47 GID8 PPP4C USP28 A0A5F7ZAM7 CDKN2C LOC695938 SOX15 ZNF544 ZNF615 MSH3 MID1IP1 TP53INP2 LOC106995568 DMRTB1 RBM15 CERKL PAXIP1
RFXANK CMTR2 S100B KPNA4 KLF2 PHF12 PHOX2A ELAC1 ZSCAN22 RBM46 ZNF792 ZKSCAN7 DDX17 ZFP14 KAT7 ZNF641 FABP4 BACH1 BOLA2B ZKSCAN1 GCM2 LOC698090 LIMK1 ZSCAN16 ZKSCAN3
HMGN2 ZNF77 ZBTB38 DMRTA1 F6TSW2 NFE2L1 VSX1 LOC107000561 INKA1 NTAQ1 NEUROD1 OVOL3 BRPF1 FGF12 PABPC1 USP18 ZNF672 F7FDU7 ZNF146 FOXC1 STOX1 LOC100430373 ELK4 HOXA7 EGLN3
FOXE3 DDX3X STAG1 HOXA9 ZNF507 ZNF260 ATAD5 A0A5F7ZRK6 NOVA2 CCNK F7HFM6 FOXE1 MORC4 USF3 HSFX3 XPO1 MT1X NUFIP1 RAG1 ZNF436 H3-4 SETMAR NTAN1 CSRP2 ZNF181
EHMT2 ZBTB7C ATF5 NANOG ZNF713 DCUN1D5 SOX17 ZBTB4 CRX ATF6B HOXC13 PATL2 G7MFN1 GFI1B BTBD18 RORA LOC106994856 RBM47 ZNF34 CLU ZNF81 DPRX HOXD11 LOC709149 A0A5F7ZYY7
H1-8 DNPH1 CDC25A HNF4G AXIN2 DLX5 HOXD1 ZNF607 ZFP62 SALL4 GTF3C1 STAT3 ZNF782 MYOD1 RASSF2 ZNF441 SRRM4 SHOX2 NTHL1 SLF2 USP39 A0A5F8AK28 LOC701473 S100A5 RLF
CENPA DMRT2 ELP5 GPX4 TIGD5 DCLRE1B CPEB2 ZBTB40 KHDRBS1 H2BC10 A0A5F7ZAB3 MYPOP MAPK8 SCNM1 OTX1 GBX2 ZNF594 TSPYL4 LOC711606 HOXC11 SOBP BRF2 RXRB PRICKLE1 DDX42
LOC106995433 CHCT1 NFXL1 ABITRAM PUS3 TIGD2 NOL9 CHFR APBB1 BRF1 CCNC DERPC CXXC5 ZNF784 SAMD7 HOXC9 TDRD3 HOXB8 MSRB1 ZNF581 ZNF655 BCL11B RAX2 ZRANB1 PITX3
A0A5F8AHK3 BRD7 WRN EZHIP ADAT3 JAZF1 ZFC3H1 JMJD8 CREB3L4 FBXO38 EVX1 LBX2 FTO NAA40 ESRRA EXO5 RAD54B MYG1 PRMT1 PRKAG1 ZNF583 SIX6 SPIC MEIOC DPPA2
SS18 ZNF609 CREB3L2 ISG20 TIGD6 RNF20 HES3 LOC699631 FOXC2 DMBX1 ZBTB21 CDKN1B SMN1 SAMSN1 SOX4 KPNA7 CCNL1 ZFP37 LRRC27 TRIP13 ZNF460 PAXBP1 GCNA AJUBA FHL2
SP4 SERTAD3 MTOR IRX5 HNRNPR MTPN DACH2 XRRA1 WIZ TGIF2 OAZ3 CITED4 CDIP1 HSF2 NSUN2 RRAGC ZNF599 ZNF614 ZBTB42 NR1H4 TSHZ3 DTWD1 PER3 PSMA8 FOXO1
GLI4 TNKS DLX6 A0A1D5QN46 LOC713973 MYRFL MAPK15 NVL SIX4 FGF2 ZNF671 LOC711376 ZNF136 H2AC12 AIRIM ZNF254 USP1 EYA2 HOXA10 LOC719951 MAFA AIRE H2BC5 PHF6 MACROH2A2
FEZF2 TLE6 RNF126 CDK11 ZNF280B CLK1 RNF168 ZNF212

Genes annotated directly: located in, IEA | is active in, IBA; IEA (19):
L3MBTL3 SMARCA1 PRDM10 CUL4B RBM20 STAT2 SUV39H2 PPARD AKAP8 HELQ RNF7 YARS1 CBFA2T3 STAT4 ELK3 IWS1 SNIP1 ZFP91 RBX1

Genes annotated directly: is active in, IEA (33):
- TRAF3IP2 (TRAF3 interacting protein 2)
- DAPL1 (death associated protein like 1)
- FBXO44 (F-box protein 44)
- HIGD2A (HIG1 hypoxia inducible domain family member 2A)
- PAPSS2 (3'-phosphoadenosine 5'-phosphosulfate synthase 2)
- TASOR2 (transcription activation suppressor family member 2)
- ELANE (elastase, neutrophil expressed)
- INTS15 (integrator complex subunit 15)
- STRAP (serine/threonine kinase receptor associated protein)
- PPHLN1 (periphilin 1)
- STIP1 (stress induced phosphoprotein 1)
- FBXO24 (F-box protein 24)
- LOC700564 (melanoma antigen preferentially expressed in tumors)
- LETMD1 (LETM1 domain containing 1)
- TSLIG1 (tRNA splicing ligase complex subunit 1)
- RRM2 (ribonucleotide reductase regulatory subunit M2)
- WNK1 (WNK lysine deficient protein kinase 1)
- NPR2 (natriuretic peptide receptor 2)
- SMURF1 (SMAD specific E3 ubiquitin protein ligase 1)
- PAK2 (p21 (RAC1) activated kinase 2)
- UVSSA (UV stimulated scaffold protein A)
- MPO (myeloperoxidase)
- ARMC5 (armadillo repeat containing 5)
- SPINDOC (spindlin interactor and repressor of chromatin binding)
- RANBP2 (RAN binding protein 2)
- INTS1 (integrator complex subunit 1)
- FBXO42 (F-box protein 42)
- MAT2A (methionine adenosyltransferase 2A)
- ENDOD1 (endonuclease domain containing 1)
- AARS1 (alanyl-tRNA synthetase 1)
- TNRC18 (trinucleotide repeat containing 18)
- DNLZ (DNL-type zinc finger)
- NQO1 (NAD(P)H quinone dehydrogenase 1)

Genes annotated directly: located in, IEA | is active in, IEA (31):
- ADARB2 (adenosine deaminase RNA specific B2 (inactive))
- AHDC1 (AT-hook DNA binding motif containing 1)
- AIM2 (absent in melanoma 2)
- AMBRA1 (autophagy and beclin 1 regulator 1)
- ELOF1 (elongation factor 1)
- ERCC1 (ERCC excision repair 1, endonuclease non-catalytic subunit)
- FBXO3 (F-box protein 3)
- HDAC7 (histone deacetylase 7)
- INTS14 (integrator complex subunit 14)
- INTS8 (integrator complex subunit 8)
- KAT8 (lysine acetyltransferase 8)
- KLHDC2 (kelch domain containing 2)
- MSL2 (MSL complex subunit 2)
- NELFB (negative elongation factor complex member B)
- NELFCD (negative elongation factor complex member C/D)
- NELFE (negative elongation factor complex member E)
- OGT (O-linked N-acetylglucosamine (GlcNAc) transferase)
- OTUD3 (OTU deubiquitinase 3)
- POLQ (DNA polymerase theta)
- PSMA2 (proteasome 20S subunit alpha 2)
- PSMB3 (proteasome 20S subunit beta 3)
- RBM33 (RNA binding motif protein 33)
- SPSB3 (splA/ryanodine receptor domain and SOCS box containing 3)
- SUPT4H1 (SPT4 homolog, DSIF elongation factor subunit)
- TAF7 (TATA-box binding protein associated factor 7)
- TEAD1 (TEA domain transcription factor 1)
- TRIM26 (tripartite motif containing 26)
- TRNT1 (tRNA nucleotidyl transferase 1)
- TSSC4 (tumor suppressing subtransferable candidate 4)
- XPO4 (exportin 4)
- ZNF800 (zinc finger protein 800)

Genes annotated directly: located in, IEA | is active in, IEA; IBA (5):
- FOXP2 (forkhead box P2)
- PSMA1 (proteasome 20S subunit alpha 1)
- STAT6 (signal transducer and activator of transcription 6)
- TLE3 (TLE family member 3, transcriptional corepressor)
- ZHX3 (zinc fingers and homeoboxes 3)

Genes annotated directly: located in, IEA; ISS (26):
- ANGEL1 (angel homolog 1)
- STK4 (serine/threonine kinase 4)
- TGFB1 (transforming growth factor beta 1)
- MAGI2 (membrane associated guanylate kinase, WW and PDZ domain containing 2)
- TRAF6 (TNF receptor associated factor 6)
- FASLG (Fas ligand)
- NLRP3 (NLR family pyrin domain containing 3)
- RBM12 (RNA binding motif protein 12)
- CFTR (CF transmembrane conductance regulator)
- FUNDC2 (FUN14 domain containing 2)
- EGFR (epidermal growth factor receptor)
- KHDC3L (KH domain containing 3 like, subcortical maternal complex member)
- BRCA1 (BRCA1 DNA repair associated)
- GPER1 (G protein-coupled estrogen receptor 1)
- ACTR6 (actin related protein 6)
- GSTP1 (glutathione S-transferase pi 1)
- PPP1R10 (protein phosphatase 1 regulatory subunit 10)
- MED1 (mediator complex subunit 1)
- IL1A (interleukin 1 alpha)
- HNRNPA1 (heterogeneous nuclear ribonucleoprotein A1)
- MYD88 (MYD88 innate immune signal transduction adaptor)
- SNCA (synuclein alpha)
- BAX (BCL2 associated X, apoptosis regulator)
- POU1F1 (POU class 1 homeobox 1)
- PTGIS (prostaglandin I2 synthase)
- AIF1 (allograft inflammatory factor 1)

Genes annotated directly: is active in, IBA; IEA | located in, IEA (26):
PSMB7, MYF5, F7HNX0, SHMT1, NR6A1, PSMB2, STAT5A, MACC1, ARID3C, RAX, MAFB, PSMB1, PSMB6, ZNF143, PSMA4, ZHX1, PSMA7, NCAPG2, PSMA5, WEE1, CDK9, FOXI3, ZNF652, FBXW7, PSMB5,
PSMB4

Genes annotated directly: is active in, IBA; IEA (5):
CUL4A, IPO4, TRMT1, TRMT1L, USP47

Genes annotated directly: is active in, IBA | located in, IEA; ISS (19):
- AR (androgen receptor)
- CRYAA (crystallin alpha A)
- HMGA2 (high mobility group AT-hook 2)
- HSPB8 (heat shock protein family B (small) member 8)
- MSX1 (msh homeobox 1)
- NPAS3 (neuronal PAS domain protein 3)
- NR0B1 (nuclear receptor subfamily 0 group B member 1)
- NR1I3 (nuclear receptor subfamily 1 group I member 3)
- PELP1 (proline, glutamate and leucine rich protein 1)
- PPARG (peroxisome proliferator activated receptor gamma)
- PPARGC1A (PPARG coactivator 1 alpha)
- PRM2 (protamine 2)
- SOD1 (superoxide dismutase 1)
- SOX9 (SRY-box transcription factor 9)
- STAT1 (signal transducer and activator of transcription 1)
- TCF19 (transcription factor 19)
- TFE3 (transcription factor binding to IGHM enhancer 3)
- TNP2 (transition protein 2)
- ZNHIT3 (zinc finger HIT-type containing 3)

Genes annotated directly: part of, IEA (9):
FOLR1, HAS3, NBEA, PBK, RGS10, RGS2, RGS4, SLFN12, SYNE2

Genes annotated directly: located in, ISS (6):
KIR2DS4, PDE2A3, TYRO3, AKR1C1, MT1G, CXADR
